# positive regulation of monocyte differentiation

Organism: Gallus gallus
Source: Gene Ontology annotations
Aspect: biological process
Evidence codes: IBA biological aspect of ancestor; IEA electronic annotation

Any process that activates or increases the frequency, rate or extent of monocyte differentiation.

Genes annotated directly (4):
- FES (FES proto-oncogene, tyrosine kinase): involved in, IEA
- IL34 (interleukin 34): involved in, IBA
- DCSTAMP (dendrocyte expressed seven transmembrane protein): involved in, IEA
- CD74 (CD74 molecule): involved in, IEA

Identifier: GO:0045657
Synonyms: up regulation of monocyte differentiation; up-regulation of monocyte differentiation; upregulation of monocyte differentiation
Parent terms: is a positive regulation of myeloid leukocyte differentiation; is a regulation of monocyte differentiation
Regulates: positively regulates monocyte differentiation
